Organism: Homo sapiens
Source: DisGeNET, all sources
Class: Neoplastic Process

Score below 0.1, mostly text-mined (41):
- HIF1A (hypoxia inducible factor 1 subunit alpha)
- SETD2 (SET domain containing 2, histone lysine methyltransferase)
- CD274 (CD274 molecule)
- AKT1 (AKT serine/threonine kinase 1)
- ERGIC1 (endoplasmic reticulum-golgi intermediate compartment 1)
- ARSA (arylsulfatase A)
- COX8A (cytochrome c oxidase subunit 8A)
- EPHB2 (EPH receptor B2)
- FGFR2 (fibroblast growth factor receptor 2)
- FGFR4 (fibroblast growth factor receptor 4)
- FOS (Fos proto-oncogene, AP-1 transcription factor subunit)
- FOSB (FosB proto-oncogene, AP-1 transcription factor subunit)
- HMGB1 (high mobility group box 1)
- IL6 (interleukin 6)
- JUN (Jun proto-oncogene, AP-1 transcription factor subunit)
- JUNB (JunB proto-oncogene, AP-1 transcription factor subunit)
- JUND (JunD proto-oncogene, AP-1 transcription factor subunit)
- KDR (kinase insert domain receptor)
- LCN2 (lipocalin 2)
- LGALS3 (galectin 3)
- SMAD4 (SMAD family member 4)
- MDM2 (MDM2 proto-oncogene)
- PRKN (parkin RBR E3 ubiquitin protein ligase)
- PDCD1 (programmed cell death 1)
- MAPK1 (mitogen-activated protein kinase 1)
- PTPN3 (protein tyrosine phosphatase non-receptor type 3)
- SLC2A1 (solute carrier family 2 member 1)
- TCF7 (transcription factor 7)
- ZEB1 (zinc finger E-box binding homeobox 1)
- TP53 (tumor protein p53)
- VEGFA (vascular endothelial growth factor A)
- FOSL1 (FOS like 1, AP-1 transcription factor subunit)
- CUL4A (cullin 4A)
- CD163 (CD163 molecule)
- PDPN (podoplanin)
- PBRM1 (polybromo 1)
- MUL1 (mitochondrial E3 ubiquitin protein ligase 1)
- SPRY4 (sprouty RTK signaling antagonist 4)
- IL33 (interleukin 33)
- MTDH (metadherin)
- CBLL2 (Cbl proto-oncogene like 2)

Disease: Perihilar Cholangiocarcinoma
UMLS: C4045991
